Organism: Dictyostelium discoideum
Source: Gene Ontology annotations
Aspect: biological process
Evidence codes: IBA biological aspect of ancestor

Genes annotated directly (1):
- dicA (cytoplasmic dynein intermediate chain): involved in, IBA

Further genes annotated to more specific terms (9):
- nudE (Lis-interacting protein)
- DDB_G0282223 (hypothetical protein)
- racC (Rho GTPase)
- dhcA (cytoplasmic dynein heavy chain)
- kif1 (kinesin family member 1)
- dynB (dynactin 50 kDa subunit)
- DDB_G0292450 (hypothetical protein)
- arpA (actin related protein 1)
- hd (Huntingtin family protein)

GO term: transport along microtubule
The movement of organelles or other particles from one location in the cell to another along microtubules, driven by motor activity.
Identifier: GO:0010970
Synonyms: establishment of localization by movement along microtubule; movement along microtubule
Parent terms: is a microtubule-based movement; is a cytoskeleton-dependent intracellular transport; is a microtubule-based transport
Child terms with annotated genes: organelle transport along microtubule (10)
